Organism: Homo sapiens
Source: Harmonizome dataset NURSA Protein-Protein Interactions
Set type: interacting protein
Association: protein-protein associations by co-occurrence of proteins in complexes recovered using IP-MS
Measurement: protein complex by immuno-precipitation followed by mass spectrometry

Genes (1):
- EIF2S3 (eukaryotic translation initiation factor 2 subunit gamma)

Gene list: EIF2S2
eukaryotic translation initiation factor 2, subunit 2 beta, 38kDa. Eukaryotic translation initiation factor 2 (EIF-2) functions in the early steps of protein synthesis by forming a ternary complex with GTP and initiator tRNA and binding to a 40S ribosomal subunit. EIF-2 is composed of three subunits, alpha, beta, and gamma, with the protein encoded by this gene representing the beta subunit. The beta subunit catalyzes the exchange of GDP for GTP, which recycles the EIF-2 complex for another round of initiation. [provided by RefSeq, Jul 2008] (NCBI Entrez Gene Database, 8894)
Link: http://www.ncbi.nlm.nih.gov/gene/8894
